# Nkx3-1 (NK3 homeobox 1)

Organism: Mus musculus
Source: TransmiR v3, ChIP-seq

Level 1: binding at a predicted promoter (23):
mmu-mir-6391 mmu-mir-5710 mmu-mir-6539 mmu-mir-6999 mmu-mir-3084-2 mmu-mir-8108 mmu-mir-5104b mmu-mir-29b-2 mmu-mir-3965 mmu-mir-6417 mmu-mir-6546 mmu-mir-153 mmu-mir-190b mmu-mir-6919 mmu-mir-148a mmu-mir-6349 mmu-mir-6367 mmu-mir-12199 mmu-mir-5133 mmu-mir-7212 mmu-mir-29c mmu-mir-12184 mmu-mir-7662

Level 2: binding at a promoter supported by high-throughput data (2):
mmu-mir-3091 mmu-mir-3569
